Organism: Homo sapiens
Source: Harmonizome dataset DisGeNET Gene-Disease Associations
Set type: disease
Association: gene-disease associations curated from genetic association studies
Measurement: genetic association by data aggregation from genome-wide association and other genetic association studies

Genes (16):
BNIP3, IL1B, TNF, ALAD, NOS2, IFNG, SNCA, SLC39A8, HTT, SLC39A14, CYP2D6, PRKN, ATP13A2, SLC30A10, SLC31A1, MFN2

Gene list: Manganese Poisoning
Link: https://www.disgenet.org/browser/0/1/0/C0677050
